# abnormal lymphocyte cell number

Organism: Mus musculus (genes given as human orthologs)
Source: Harmonizome dataset MPO Gene-Phenotype Associations
Set type: phenotype
Association: gene-phenotype associations from phenotyping studies of knockout mice
Measurement: association by various assays depending on phenotype

deviation from the normal number of the cells involved in adaptive immune reactions of the body in most inflammatory and autoimmune diseases, including B cells, T cells and natural killer cells (Mammalian Phenotype Ontology, MP_0000717)

Genes (820):
TP53BP1, TNFRSF17, VAV1, MTUS1, ITFG2, SIT1, LTBR, PKNOX1, ITK, CD8B, CXCL12, ARHGDIA, BCL10, CRLF2, ZBTB7B, CD22, HR, KIAA1549L, CCNB2, E2F4, MALT1, SAMSN1, CUX1, VDR, NEDD4,
CD8A, RUVBL2, PNP, SETDB1, IER3, IKZF3, IL9R, LGALS9B, SIGLEC1, IKBKG, ZNF175, MSI2, CD3D, RHOH, SASH3, IL21R, INPP5D, TRAF2, CD84, E2F2, ZC3HC1, CHRNB2, FYB1, IFNB1, TIMD4,
TAP1, AR, BHLHE40, TLR8, ABCB1, FOXN1, ESR1, FUS, TMC6, PIK3CG, PRKCD, CX3CR1, TLR7, TAPBP, CHST3, SIRPA, VCAM1, NKX2-3, DIAPH1, CCR5, HLA-DQB1, RHBDD3, DOCK2, CLK1, STK17B,
BCL11A, TCIRG1, SLC37A4, TXNIP, GNRH1, RFX5, PTPN13, FES, GPER1, PRMT3, LRFN2, BAG3, SH2B2, KLHDC2, PRPSAP2, DLL1, FOXP1, CDK5RAP2, ACKR4, BCL6B, CD5, NHEJ1, JAK1, CACNB4, HLA-DMA,
ZFP36, CCDC171, JAG2, WDTC1, PAWR, HPRT1, EPM2A, RGS5, CYP27B1, LBR, RORC, NFKBID, LAT, FYN, CXCR2, TOM1L2, KLF13, PARP14, MCF2L, LRMDA, GRAP, AMPD3, MGAT2, MCPH1, BCLAF1,
CDKN2C, IL21, HSD17B11, HELLS, HCLS1, NOTCH2, PEX3, ADGRB1, MR1, JAK2, STAT6, CD36, MYSM1, GATA3, WIPF1, ST3GAL4, CYLD, EBI3, CACYBP, PPIA, SLCO1A2, ZC3H12D, CD40, EPAS1, MCL1,
JCHAIN, SCARF1, IFITM1, SIRT1, ABL1, PLCL2, JAK3, NQO1, IL2, APOE, IL2RA, FOXP2, CPAP, GIT2, MRC1, CD69, ZEB1, DDX27, DGKZ, TNFSF11, DMTF1, RELA, IL23A, IRF4, PKN1,
ZBTB16, CLEC10A, MTSS1, ST8SIA1, ATF2, CCL5, TNFSF14, ABCG1, LIG4, PTPN22, NDST3, USP42, PCSK1, SGO1, DCBLD2, SETD5, SLC35C1, BATF3, SIAE, MYO1G, HLA-DQA1, PATZ1, RPA1, HAVCR1, XCL1,
SH2D3C, IL17RA, DGKA, DAPP1, CHD2, GIMAP1-GIMAP5, ESR2, IDO1, DLK1, CHRNA7, TICAM1, NFKBIA, TCF4, REG3G, AKAP9, ZP1, SPHK2, IL4R, ASNS, LECT2, SPHK1, KDM4C, CDS2, NLRP6, BAX,
PAG1, DEF6, TPP2, SLC4A4, AIM2, TNFRSF13B, RGS13, MIR150, ID1, RIGI, LTA, CD70, NUP98, FOXP3, PYCARD, UNC13D, DOCK8, NDFIP1, IGLL1, TRAF6, MDM2, NOTCH1, WAS, GATA1, CR2,
FNIP1, NR3C1, ITGAE, FCMR, EEF1A2, HRH1, SIRT6, TRAF1, TWSG1, CYBC1, TNFSF13B, RIPK1, UBE2B, LYST, ELK4, CD47, FBN1, BIRC3, SOX13, H2AX, PARVB, RRAS, LILRB4, CD5L, MYC,
HAX1, SEMA5B, CLEC4E, ST6GAL1, SEPTIN8, FOXQ1, IL5, KMT5B, TNFAIP3, S1PR5, PLA2G6, HMGN5, CDKN2A, GCNT2, RHBDF2, TET2, SPI1, SACK1G, ZAP70, RGS1, ASXL1, PTCRA, MPG, NBN, OTUB2,
RC3H1, CCR1, ID2, IL17RB, SSBP2, ADCYAP1, TNFRSF21, KLHL6, ADA, PSMB11, MYT1L, DUSP4, TCF3, ITPKB, BACH2, IL33, NLK, CHST1, KLRK1, ING1, DUSP10, ARID3A, RELB, NIPAL3, RAD50,
IL27RA, ARHGEF6, ATP11C, ACP2, RNASE10, MED18, MAN2A1, CARMIL2, DNTT, SPPL2A, RGS3, CD3G, CD7, CD79A, IL2RB, MMP19, SAP130, GPR83, MMP9, PI16, NLRC5, ARHGDIB, EPS15, NCAPH2, LYN,
HBP1, ID3, HIVEP3, CBFA2T3, SH2B3, SP3, POLM, TBX21, NR1D2, GCLC, NLRP3, STAT5B, PARL, ARID4A, HP1BP3, GON4L, KDELR1, BCL2L11, CASP3, IL15RA, CD1D, NFATC2IP, PDCD1LG2, GADD45A, PTPRC,
PRDX1, IRF8, IFNE, PLA2G10, CDKN1B, EGR1, C3AR1, SLC19A1, BMAL1, GSX1, PLCD1, PDCD1, TMEM127, MAP4K5, TRAF3IP2, PBX1, FGF23, LCK, IGHM, TESPA1, IL18, EOMES, HLA-DOA, POLB, ENTPD1,
IDE, POU2F2, NOTCH3, AP1G1, TAP2, ZBTB1, NPY1R, LTB, CLEC4G, AIRE, PTTG1, NFIL3, NCR1, IL20RB, FOXO3, KISS1R, IL17A, BHLHE41, ACE, GPR15, SYTL1, KRAS, IGHG1, IL15, CD247,
LYL1, SYK, TNFRSF13C, ELMOD1, XRCC5, TUSC2, ENTPD7, PIK3CD, CSF1, CHI3L1, WNT1, MSH2, CTSE, SUZ12, CTCF, CYCS, FARSA, CCR7, ACKR3, STAT3, ZC3H12A, TNFRSF11B, IKZF1, ATG16L2, FLT3LG,
MARK2, CRTAM, CD48, PIK3R1, IL10, DKC1, CTLA4, MAVS, IFI44, NOS2, NEDD9, MAPK14, PSMB10, ITGB2, CTSV, CBL, RRAS2, ETS1, GRAP2, LAMA2, TCF7, TRBV14, BBC3, IL13, NOD2,
BCL2L1, MIER1, BANK1, ICOS, MS4A1, ZNF318, CXCR4, MINDY1, PFDN1, CBFB, MIR210, AFF1, DKK3, ADGRF5, MAP3K14, ITGAM, ACSL3, HLA-G, XRCC6, GNAI2, VTCN1, CCL13, CCL25, C1orf198, SERPINI2,
SETMAR, CD79B, PLAU, ERG, PITX3, TOX, REL, SOCS1, EBF1, MYB, DCLRE1C, PTPN2, STAT1, P2RX5, RNF168, TNFSF13, SHCBP1, LILRB3, CISH, PCGF2, EIF2B5, PPM1D, NCOA3, GALNT1, PIGR,
LAIR1, VPREB1, CYTIP, ANPEP, LIMK2, RASA3, NFE2L2, CCND3, MIR181D, URI1, PRKCB, COMMD3-BMI1, IL17F, AKAP13, FLI1, XPA, NRAS, PRDM1, IL17C, RAG2, IL7, RASGRP1, CCR9, OTUD7B, COL10A1,
PPP5C, PLA2G2D, TCF12, BAD, TNFRSF10A, PDLIM7, PRKCH, ELF4, TYROBP, PRSS50, CD19, ARHGAP15, BCL6, CORO1A, SATB1, MTOR, SHARPIN, RASGRP3, DNMT3B, ITGAL, SGMS1, BATF, CD40LG, TACC3, CEBPE,
SMARCAL1, CD83, GALR2, FSHR, CYP1A1, HLA-A, MCM4, TLR2, PIK3AP1, TRIB2, CCR2, TIMMDC1, B3GNT5, ICAM1, CD4, SORBS1, CD27, HCST, ARID5A, IL1R1, ITGA4, ST14, NFKB2, KAZN, PSMB9,
SH3BP2, IL5RA, CIITA, PGM3, THBS1, NCKAP1L, TNFRSF25, GSE1, AICDA, LNX1, S1PR1, MPZL2, RAG1, B2M, CD274, F3, IFNGR1, BTK, LCP2, APC, CDH17, TDP2, SPTA1, FFAR2, PEDS1,
KITLG, S1PR2, FADS1, NF1, CTSD, RNF8, XPNPEP1, BST1, TSHR, CHD7, ZNF335, MIR155, IGLC1, SCMH1, SEMA4D, B4GALT1, IL25, LCN2, AVPR1A, ARHGEF1, SERPINB2, KMT2E, SGPL1, PRKCQ, LAT2,
RBBP7, CHRNA9, CREBBP, CRIP3, IL7R, CD28, PIK3C2A, ZNF205, GALC, POU2AF1, NFATC1, BCL3, IL6ST, DCK, SPNS2, TMEM98, KIFAP3, IRF1, MUC2, BCL11B, BCL2, MYL12A, MAML1, STK4, LAG3,
WDR37, TGFB1, E2F1, FOS, PRF1, ASL, VCF1, IFNAR1, IL36R, LGMN, SMS, CD72, TNIP1, MERTK, SFN, GPR183, RUNX1, TNFRSF11A, IGKC, NFATC2, CCR10, PTPN11, LEP, SIRT2, GABPA,
LEPR, PAX5, FAS, MAPK3, MEFV, IFNG, CDKN1A, NPC2, ITGA6, CD3E, HTRA2, VAV2, SOX4, PTPRJ, KL, PRKCZ, TANK, ITGB7, FZD9, FCGR2B, IFNAR2, ANK1, TBK1, SMC3, B3GNT6,
HIVEP2, VEGFA, FLT3, KPTN, SH2D1A, RASSF2, TNFRSF8, APEX2, IL2RG, MMP12, RPL22, EWSR1, CXCL10, BRAF, KCNJ12, PAX1, CCR4, GIMAP6, ITGAD, EP300, UNC93B1, WTAP, THEMIS, TRDMT1, CADM1,
TNFSF15, HTR3A, CD81, CDKN2B, B9D1, DTX1, ZBTB7A, ADRM1, STAT5A, SPP1, TIPE2, PTPN6, TNFSF12, CD86, GAPT, TGFBI, CXCL16, CARD11, TBATA, ARL4D, TNF, CDK6, SIGLEC10, IRF2, BIRC2,
KAT6A, CD74, IL13RA1, NFKBIB, BMF, KIT, NFKB1, WNT4, IL6, RUNX2, RASSF5, RIC1, SETD1A, SELPLG, ARID5B, KMT2A, CCL19, FBXO7, TSC22D3, MYBL1, FASLG, PSME3, CCR6, HNRNPLL, MRAS,
PPP3CB, TRAF3, PRKDC, MARCHF1, MADCAM1, SFRP1, ATM, BLNK, CXCR5, IGHD, GFI1, PLCG2, ARHGEF4, SELL, CSF1R, LGALS3, TLX1, SLC39A3, POU1F1, IMPDH2

Link: http://www.informatics.jax.org/searches/Phat.cgi?id=MP:0000717
